coch
Homo sapiens, Harmonizome dataset GeneRIF Biological Term Annotations

cochlin. The protein encoded by this gene is highly conserved in human, mouse, and chicken, showing 94% and 79% amino acid identity of human to mouse and chicken sequences, respectively. Hybridization to this gene was detected in spindle-shaped cells located along nerve fibers between the auditory ganglion and sensory epithelium. These cells accompany neurites at the habenula perforata, the opening through which neurites extend to innervate hair cells. This and the pattern of expression of this gene in chicken inner ear paralleled the histologic findings of acidophilic deposits, consistent with mucopolysaccharide ground substance, in temporal bones from DFNA9 (autosomal dominant nonsyndromic sensorineural deafness 9) patients. Mutations that cause DFNA9 have been reported in this gene. Alternative splicing results in multiple transcript variants encoding the same protein. Additional splice variants encoding distinct isoforms have been described but their biological validities have not been demonstrated. [provided by RefSeq, Oct 2008] (NCBI Entrez Gene Database, 1690)

Set type: biological term
Association: gene-biological term associations from literature-supported statements describing functions of genes
Measurement: association by literature curation

Genes (5):
- SLC26A5 (solute carrier family 26 member 5)
- GJB2 (gap junction protein beta 2)
- GJB6 (gap junction protein beta 6)
- COCH (cochlin)
- TNF (tumor necrosis factor)
